Organism: Homo sapiens
Source: Harmonizome dataset GeneRIF Biological Term Annotations
Set type: biological term
Association: gene-biological term associations from literature-supported statements describing functions of genes
Measurement: association by literature curation

Genes (26):
- ACE (angiotensin I converting enzyme)
- ALDH3A1 (aldehyde dehydrogenase 3 family member A1)
- APOE (apolipoprotein E)
- CARD14 (caspase recruitment domain family member 14)
- CCND1 (cyclin D1)
- CD38 (CD38 molecule)
- CETP (cholesteryl ester transfer protein)
- DHX36 (DEAH-box helicase 36)
- ELANE (elastase, neutrophil expressed)
- ERCC1 (ERCC excision repair 1, endonuclease non-catalytic subunit)
- ERCC4 (ERCC excision repair 4, endonuclease catalytic subunit)
- HCRT (hypocretin neuropeptide precursor)
- HLA-DQB1 (major histocompatibility complex, class II, DQ beta 1)
- HRAS (HRas proto-oncogene, GTPase)
- MAPT (microtubule associated protein tau)
- MSTN (myostatin)
- MTOR (mechanistic target of rapamycin kinase)
- PPP5C (protein phosphatase 5 catalytic subunit)
- PRDX3 (peroxiredoxin 3)
- PRRX2 (paired related homeobox 2)
- RBFOX1 (RNA binding fox-1 homolog 1)
- SLC30A8 (solute carrier family 30 member 8)
- SNCA (synuclein alpha)
- TH (tyrosine hydroxylase)
- TP63 (tumor protein p63)
- ZAP70 (zeta chain of T cell receptor associated protein kinase 70)

Set: exceptional
